NANOGNB (Homo sapiens): relations recorded in curated interaction databases

NANOGNB interacts with PRKCSH (IntAct/BioGRID) [PMID 30021884]; SOX4 (BioGRID) [PMID 25969425].